# blepharophimosis, ptosis, and epicanthus inversus syndrome

Organism: Drosophila melanogaster
Source: Alliance of Genome Resources disease annotations
Evidence codes: IEA electronic annotation

A syndrome characterized by blepharophimosis, ptosis, epicanthus inversus, and telecanthus with (type I) or without (premature ovarian failure) that has material basis in heterozygous or rarely homozygous mutation in the FOXL2 gene on chromosome 3q22.3.

Associated genes (1):
- slp1 (sloppy paired 1): implicated via orthology, IEA based on FOXL2 (Hsa), Foxl2 (Mmu)

Identifier: DOID:14778
Synonyms: blepharophimosis, ptosis, and epicanthus inversus; blepharophimosis-ptosis-epicanthus inversus syndrome; blepharophimosis syndrome; BPES
Parent terms: is a autosomal genetic disease; is a blepharophimosis; is a Duane retraction syndrome; is a Urogenital Abnormalities; is a Skin Abnormalities
